BRCA1-A complex
Xenopus tropicalis, Gene Ontology annotations

A protein complex that contains the BRCA1-BARD1 heterodimer, RAP80/UIMC1, BRCC3/BRCC36, BRE/BRCC45, FAM175A/CCDC98/Abraxas and MERIT40/NBA1, and specifically recognizes and binds K63-linked polyubiquitin chains present on histone H2A and H2AX at DNA damage sites.

Identifier: GO:0070531
Parent terms: is a nuclear protein-containing complex
Aspect: cellular component
Evidence codes: IBA biological aspect of ancestor; IEA electronic annotation; ISS sequence or structural similarity

Genes annotated directly (5):
- babam2 (BRISC and BRCA1 A complex member 2): part of, IEA; ISS; IBA
- babam1 (BRISC and BRCA1 A complex member 1): part of, IEA; ISS
- abraxas1 (abraxas 1, BRCA1 A complex subunit): part of, ISS
- brcc3 (BRCA1/BRCA2-containing complex subunit 3): part of, IEA; ISS; IBA
- uimc1 (ubiquitin interaction motif containing 1): part of, IEA; ISS

Genes annotated directly: part of, IBA (4):
brca1, mpnd, bard1, mysm1
